indanol dehydrogenase activity
Mus musculus, Gene Ontology annotations

Catalysis of the reaction: indan-1-ol + NAD(P)+ = indanone + NAD(P)H + H+.

Identifier: GO:0047718
Parent terms: is a oxidoreductase activity, acting on the CH-OH group of donors, NAD or NADP as acceptor
Aspect: molecular function
Evidence codes: ISO sequence orthology

Genes annotated directly (3):
- Akr1b10 (aldo-keto reductase family 1, member B10): enables, ISO
- Akr1b7 (aldo-keto reductase family 1, member B7): enables, ISO
- Akr1b8 (aldo-keto reductase family 1, member B8): enables, ISO
